chondrodysplasia-pseudohermaphroditism syndrome
Rattus norvegicus, Rat Genome Database disease ontology annotations

A syndrome characterized by the clinical features of 46,XY complete gonadal dysgenesis in association with severe dwarfism with generalized chondrodysplasia.

Identifier: DOID:0060644
Synonyms: chondrodysplasia-disorder of sex development syndrome; chondrodysplasia pseudohermaphrodism syndrome; HHAT-RELATED CONDITION; Nivelon-Nivelon-Mabille syndrome; NNMS; pseudohermaphrodism and chondrodysplasia
Parent terms: is a syndrome; is a osteochondrodysplasia; is a 46, XY Disorders of Sex Development
Evidence codes: ISO sequence orthology; ISS sequence or structural similarity

Genes annotated directly (1):
- Hhat (hedgehog acyltransferase): ISO from OMIM; ISO from ClinVar PMID:25741868; ISS from MouseDO
